Organism: Homo sapiens
Source: ChEA3, Enrichr query co-occurrence library
Content: the 300 genes that most often appear with the factor in gene lists submitted for enrichment analysis

Co-occurring genes (296):
FOXA1, HOXB9, AURKB, TBX3, NCOA3, CXCL10, FOS, HOXD13, PITX2, TINAGL1, EGR1, BHLHE40, GDF15, HOXA13, HOOK2, HOXA10, SOX9, VSIG2, PTP4A3, HOXB6, GATA2, GATA3, CDX2, HOXC13, HOXC10,
HOXD10, HOXB7, PITX1, SIX1, LRIG1, KLF4, CCN2, KRT19, SOX2, DDR2, FOXA2, FOXC1, TMPRSS2, TFAP2A, EN1, HOXC6, ATF3, HOXA9, LHX2, FZR1, HOXC4, IGFBP3, PMEPA1, HOXB2, ID3,
SIM2, LMX1B, MSX2, CCND1, DSP, COL1A1, PAX9, SGK1, HOXB5, SLC6A2, C1QTNF1, ETV4, GATA4, IGFBP2, HOXA11, BIRC5, ONECUT2, EN2, MAFB, KRT8, HOXD8, ZIC1, SFRP1, HOXB8, HOXC9,
HOOK1, IGFBP5, NDRG1, LGALSL, CXXC1, TXNIP, NFIX, CSTB, CKB, DKK1, HOXD11, MOCOS, TFAP2C, ID1, LPAR1, CYP1B1, DLX1, GBX2, PAX6, TGFBI, CTDSP2, ID2, CELSR1, MYC, HOXA7,
PPARG, FGFR1, HOXC8, FN1, KRT18, MNX1, CDKN2A, PDGFRA, GATA6, SOCS3, ADAMTS1, BTG2, HOXD9, MRTFA, MSX1, ZIC2, MEIS2, CPA4, HOXB3, FZD9, HOXA5, MELTF, TSPAN1, PXDN, CLDN3,
FOXD1, POLR2D, ALDH1A3, CACNA1A, LGALS3, EFNA2, TBX15, RHOB, CA2, GSC, SPDEF, LOXL2, CHEK2, MYB, NR4A2, FOXD3, BARX1, FST, SLC44A4, HPGD, DDIT4, TBX4, GPRC5A, TBX2, CXCL14,
DUSP12, MME, NR2F2, HMGA2, TWIST1, CDKN1A, FOXC2, OSR2, FBXO32, SERPINE1, LCN2, MMP9, EOMES, OSER1, ESRP1, CAMK2N1, ADM, SOX4, NR5A2, SELENBP1, IGF2BP1, ABCB1, SHOX2, ANXA1, NPPC,
DLEC1, MEIS1, COL3A1, BMP7, IGF2, EHF, NUPR1, NRN1, HHAT, ALX4, NR2F1, FOXF1, DLX2, REXO2, LPL, PGF, WT1, HOXA3, ERBB3, AGR2, BMP4, LEF1, EVX1, DLX3, EGLN3,
IFITM3, ETV1, CREB3L1, ITM2C, THBS1, PCDHB16, DPYSL2, RRM2, CHD6, JUN, TCF21, CLU, EPHB3, PTGS2, CEBPA, MLF2, PXMP2, ELF3, TSPAN8, SIX2, BCL3, RHOU, ID4, CDKN2B, MKI67,
UPP1, TTLL6, HOXB4, GPNMB, ANPEP, ZBTB16, CCL2, NEFL, PRRX1, OTX1, HNF1B, H1-2, CCN1, CRABP1, HMGCS2, KHSRP, EPAS1, SLC45A3, CADPS2, HOXA1, FOXG1, C3, TNC, COL2A1, JUNB,
PRNP, EFNA1, STEAP1, KLF5, CD9, CAV1, ISL1, PLXNA1, THBS2, BMP2, RGS2, GREM1, IRF7, DUSP6, HAND1, NR4A1, IQGAP2, NFIB, ANO1, SALL1, IRX3, EGR2, CA4, KLF2, GFPT2,
FADS1, ADRB2, CLDN4, GSN, ABAT, PDPK1, FGFR3, WNT5A, ISG20, MECOM, CDH15, GJA1, COL6A2, FOXF2, BAMBI, CDX1, SLPI, S100G, HSPB1, RGMA, HTRA1

Transcription factor: HOXB13 (homeobox B13)
